Organism: Canis lupus familiaris
Source: Gene Ontology annotations
Aspect: molecular function
Evidence codes: IBA biological aspect of ancestor; IEA electronic annotation

Genes annotated directly (4):
- RNF4 (ring finger protein 4): enables, IEA
- SIMC1: enables, IEA
- SOBP (sine oculis binding protein homolog): enables, IEA
- RNF111 (ring finger protein 111): enables, IBA; IEA

GO term: SUMO polymer binding
Binding to a polymer of the small ubiquitin-like protein SUMO.
Identifier: GO:0032184
Synonyms: Smt3 polymer binding
Parent terms: is a SUMO binding
